# Central Nervous System Infections

Organism: Homo sapiens
Source: Rat Genome Database disease ontology annotations
Evidence codes: IDA direct assay

Pathogenic infections of the brain, spinal cord, and meninges. DNA VIRUS INFECTIONS; RNA VIRUS INFECTIONS; BACTERIAL INFECTIONS; MYCOPLASMA INFECTIONS; SPIROCHAETALES INFECTIONS; fungal infections; PROTOZOAN INFECTIONS; HELMINTHIASIS; and PRION DISEASES may involve the central nervous system as a primary or secondary process.

Genes annotated directly (1):
- SOD2 (superoxide dismutase 2): IDA PMID:15337840

Further genes annotated to more specific terms (221):
MMP9, NFKB2, PALB2, IL1A, BAX, CD59, CASP3, LGALS9, NDUFA8, STAT4, MT3, KRT73, ACHE, STAT2, IRF7, SPP1, CAST, STAT1, WAS, STING1, NFKB1, CFP, NTRK2, IL32, IL21,
DDIT3, CALCR, CTLA4, PIK3CG, IL1B, HLA-DQA1, XBP1, IL18, EIF2A, S100B, SH2D1A, MMP13, SNORA31, TLR9, C9, LGALS9C, ADAM17, JAK3, IRF9, PARP1, CHIA, NOD2, TREM2, PRKAA2, HLA-DQB1,
TCF20, NEFH, SNCA, PVR, KLRK1, CXCL1, TNF, IL16, FLNA, CD46, CXCL8, IL33R, H4C4, IRF5, MBP, STX1A, CD40LG, PPIA, CASP9, PTGS1, CALCA, STAT3, CX3CL1, PRNP, TRAF3,
ITGAM, LGALS3, IFNL1, E2F1, OPRM1, CEBPA, SASH3, IL21R, SERPINA3, SELP, OLIG2, HLA-DRB1, AQP4, CAMK2N1, IFNGR1, RELA, NTRK3, TICAM1, MAVS, MFN1, COL4A1, NEGR1, MSL3B, CPED1, ACE2,
NGF, CCL2, CHIT1, UNC93B1, FCGR3A, TNFRSF1B, ATF4, NOTCH1, CX3CR1, NTF3, KIR3DS1, RIPK3, APP, BCHE, IRAK4, TYROBP, MIR146A, CCR5, MARCO, IL27, TLR7, KLRC2, SLC6A4, DOCK8, PTGS2,
NCR1, GDNF, ADRB2, ZEB1, ATF6, TUBB2A, GUCY1B1, TBK1, MBL2, ALDOC, NEFL, C3, SNORD3A, YWHAG, CD36, CTSS, INA, LCN2, FCGR2A, FOXP3, CD274, GJB6, CD44, PARG, SLC13A3,
PLAT, CCR2, IL6, BECN1, POLDIP2, CD40, ALDH1A1, PLAUR, CD68, CRP, LTA, VWF, MOBP, TLR2, SLC11A1, ATM, IFIH1, GRIN2A, BCL3, BACE1, RIGI, JAK2, EIF2AK2, SOD1, RNASEL,
TREM1, IFNAR1, AIF1, MAPT, IRF3, MIF, CNP, SERPING1, MOG, CAMP, TLR4, SRD5A3, GFAP, IL5, IGF1, CDK5, APOE, MMP2, CLEC12A, VPS37A, IL33, TLR3, IDO1, ACE, PDCD1,
CHI3L1, NRG1, MAG, CR2, PLAU, CCL5, SNORA16B, RFC1, HNRNPA1, PDIA3, FCGR3B, GJA1, CYSLTR1, CYSLTR2, TNFRSF18, BDNF, GRIA1, IL4R, GALC, CCR1, HLA-DPB1

Identifier: DOID:9000025
Synonyms: Central Nervous System Infection
Parent terms: is a central nervous system disease; is a Bacterial Infections and Mycoses
Child terms with annotated genes: meningoencephalitis (8); myelitis (32); borna disease (24); prion disease (53); Central Nervous System Fungal Infections (3); Central Nervous System Bacterial Infections (50); Central Nervous System Viral Diseases (84); Infectious Encephalitis (66); Central Nervous System Parasitic Infections (20); Brain Abscess (3)
